Organism: Sus scrofa
Source: Gene Ontology annotations
Aspect: cellular component
Evidence codes: IEA electronic annotation; ISS sequence or structural similarity

Genes annotated directly (3):
- DEFB4A (defensin, beta 1): located in, ISS
- AP3B1 (adaptor related protein complex 3 subunit beta 1): is active in, IEA
- SNAPIN (SNAP associated protein): is active in, IEA

GO term: microvesicle
An extracellular vesicle released from the plasma membrane and ranging in size from about 100 nm to 1000 nm.
Identifier: GO:1990742
Synonyms: ectosome; extracellular microvesicle
Parent terms: is a extracellular vesicle
